Organism: Drosophila melanogaster
Source: Alliance of Genome Resources curated wild-type expression

Genes expressed here (1):
- acj6 (abnormal chemosensory jump 6): (adult stage, in situ reporter) PMID:20808769; (adult stage, in situ reporter) PMID:18653555

Structure: adult antennal lobe projection neuron VC4 adPN
Adult uniglomerular antennal lobe projection neuron from the ad neuroblast lineage with dendrites that mainly innervate antennal lobe glomerulus VC4. This is the 13th cell type to be generated post-embryonically by neuroblast ALad1 (Yu et al., 2010). There are around three of these per hemisphere, they fasciculate with the medial antennal lobe tract and they are cholinergic (Bates et al., 2020).
Identifier: FBbt:00100383
Synonyms: VC4 adPN; VC4_adPN
Parent terms: is a adult olfactory projection neuron; is a antennal lobe projection neuron to mushroom body; is a adult antennal lobe projection neuron to lateral horn; is a adult cholinergic neuron; is a adult uniglomerular antennal lobe projection neuron adPN
